# ribosomal large subunit binding

Organism: Drosophila melanogaster
Source: Gene Ontology annotations
Aspect: molecular function
Evidence codes: IBA biological aspect of ancestor; IEA electronic annotation; ISS sequence or structural similarity

Binding to a large ribosomal subunit.

Genes annotated directly (8):
- CG1354 (uncharacterized protein): enables, IEA
- CG4884 (uncharacterized protein): enables, ISS
- CG5116 (uncharacterized protein): enables, ISS
- Clbn (Caliban): enables, IBA
- eIF6 (eukaryotic translation initiation factor 6): enables, IBA; IEA
- Ltn1 (Listerin E3 ubiquitin protein ligase 1): enables, IBA
- mRRF1 (mitochondrial ribosome recycling factor 1): enables, IBA
- Nmd3 (Nonsense-mediated mRNA 3): enables, IEA; IBA

Further genes annotated to more specific terms (2):
- CG9166 (uncharacterized protein)
- CG10628 (uncharacterized protein)

Identifier: GO:0043023
Parent terms: is a ribosome binding
Child terms with annotated genes: mitochondrial large ribosomal subunit binding (2)
